# Foxl2

Organism: Mus musculus (genes given as human orthologs)
Source: Harmonizome dataset JASPAR Predicted Mouse Transcription Factor Targets 2025
Set type: transcription factor
Association: target gene-transcription factor associations predicted using known transcription factor binding site motifs
Measurement: association by computational motif search

forkhead box L2. This gene encodes a forkhead transcription factor. The protein contains a fork-head DNA-binding domain and may play a role in ovarian development and function. Mutations in this gene are a cause of blepharophimosis syndrome and premature ovarian failure 3. [provided by RefSeq, Jun 2009] (NCBI Entrez Gene Database, 668)

Genes (2500):
SPIN2B, VN1R5, SYCP3, PRAMEF7, DEFA6, PRL, OR5P2, OR4C15, OR8K3, CLDN34, TAS2R14, OR8G5, OR4A16, ZNF34, OR5B3, H2AL3, IFNA7, ALYREF, SSX4B, OR8H3, OR5H15, MRGPRX1, KRTAP4-3, SPOP, KRTAP4-5,
OR14C36, KLRC1, OR7G2, EIF1AY, SLCO1A2, CCDC116, OAS1, CHIA, OR14A2, ZNF429, KLK1, OR2AG2, OR5T2, KRTAP10-11, CYP3A5, OR4B1, MSANTD5, SIRPB1, GIMAP6, CYP4F12, PCDHB5, OR10AG1, RBMY1D, MAGEA10, MNDA,
FPR2, OR5D3, CSTA, KRTAP13-3, SULT2A1, OR7E24, OR4D10, RNASE3, SERPINA3, ZNF845, OR4C46, OR2T5, OR52R1, GBP6, PLSCR1, OR4C16, OR5AN1, HSD3B1, POTEA, OR5L1, PRSS2, CRISP3, LOC107987479, OR10H2, NLRP9,
AADACL4, OR8D1, OR2H1, OR4X2, CES1, CLEC2D, BCL2L2, OR5K4, OR52E6, OR10A3, OR7D4, OR6C76, OR10G9, ANG, TAS2R10, FAM9B, OR5F1, NLRP4, MMP1, OR52N2, OR2Y1, PCDHB4, TRIM43B, H4C15, APOL3,
OR5W2, OR4K15, OR4C11, ITGB6, H2BC13, PCDHA2, TMT1A, OR7G1, SLC22A9, KLRB1, OR5M9, OR4E1, PCDHGB1, OR2L13, TCP10L, LCE5A, ATP5MGL, DNAH7, LY6S, CES2, ZNF780A, OR5AC2, OR4K2, FMO4, BCL2A1,
MAPK14, OR4C45, A3GALT2, VN1R4, OR56A3, OR52P1, LPA, TMEM181, GSDMC, CD200R1, OR8D4, OR5M8, TAS2R13, OR5M1, OR1N1, PLPPR2, RDH16, CLEC4C, MAGEB18, A1CF, OR8D2, RORA, ERMARD, DYNLT2, SENP2,
CRISP2, KRTAP4-1, ANXA10, OR6C70, MAPRE2, OR2A1, MMP12, SGO2, POT1, ERCC5, PCDHGA7, UBA1, AKR1B10, HRNR, CLEC7A, SERPINB3, OR3A1, RAET1E, GCG, OR52N4, OR7A17, RGS18, OR12D3, OR1S2, DEPDC1,
OR5I1, OR5K3, OR6C1, IFIT1B, UGT1A7, MDGA1, LILRB5, TGM4, KCNH8, ADD3, MGP, OR4F17, DDI2, ACOT1, TAF4B, DEFB132, OR4K1, OR8U3, OR5D18, CYLC1, SLC9B1, OR4P4, GSTM1, OR10Z1, OR5D14,
BPNT1, ASB11, VAMP1, RAB18, OR2AK2, FLG, AMTN, IFI44L, PLG, OR5T3, OR2AP1, MACC1, CLEC6A, SPAM1, VPS36, CALCRL, CLDN10, GZMB, GNAT3, H2AB2, OR8K5, OR11H7, MUSK, OR5B12, ABCB1,
TMEM117, SLC38A1, SRPK2, TLDC2, CNGB3, DDX18, OR51F1, TAS2R46, BAAT, MTHFD2, LRTM3, DYSF, TMPRSS11D, SRPX2, PTPRQ, ATG4A, MYCT1, XCL1, HEBP1, FAM234B, BRMS1L, OR9I1, CACNG3, COQ5, NMS,
ZNF775, SPATA31F1, CEP135, TMPRSS11A, NUP42, PZP, OR9K2, LDB2, PCDHA1, ZNF22, PMEL, GJD4, BRCC3, EBAG9, OR2AJ1, AEBP2, OR5AR1, SMIM31, OR10Q1, BEX4, LAX1, UGT1A6, OR51B6, C5, OR4L1,
OR2A5, RAB33B, MAGEB6, PFKFB2, GLIPR1L1, OR6C6, OR5M11, MEIG1, TSPYL4, RNF7, DHRS7B, OR2L8, PMCH, PCDHA8, FABP1, MUC15, ANKS4B, POGLUT2, HBQ1, SLITRK6, OR6K6, CYP7A1, SMIM10L1, PRR23B, SERPINB9,
CSNK2A2IP, RPLP2, PHF11, VPS41, ZNF724, OR4C12, PCDHGA5, OR2D2, SGK3, ADI1, CFAP299, OR8B12, RTL8C, OR5K2, DNAAF6, OR2V2, RSBN1L, MDFIC2, TAAR8, HAVCR1, HDAC8, MPZ, GPR34, PCDHGA8, TRIM5,
ANAPC4, GRN, NLRP10, CEP72, C3AR1, MGST2, OR51Q1, ORM2, RAB27B, STX19, SULF1, MBD3L1, PTGER2, SPINK14, SOCS6, OASL, LPAR6, KBTBD7, RPL15, IGFL4, OR2J2, FSBP, ECI2, KIR2DL4, ISCA1,
PCDHA9, LRRC19, GBP4, OR6C65, SIRAL2, OR5P3, KDF1, WDR43, FAM107B, DEFB110, LRRTM3, UGT3A2, CCDC70, OR56B2, POM121L2, SYCN, PRKAA1, CYP2A7, AOC1, CD300LF, BEST3, OR8K1, NUP160, DEFB136, KLK6,
OR10D3, RIPK2, CHCHD1, LNX1, SCGB3A2, FPGT-TNNI3K, OR6F1, RBIS, OPALIN, KIF4B, MTFR2, OMD, MAP2K5-DT, FLG2, GALP, ENKUR, FTL, LCN8, PCDHA4, CFAP276, NANOS2, CNRIP1, PKD2L2, PLA2G4C, CASP12,
MAGEB16, CHCHD4, SLC2A9, NTRK3, SLC10A5, ABCA6, CNOT7, OR5AS1, SEMG2, TAF9, SLC25A38, FBXW12, ZNF239, ZNHIT3, RPN1, TP63, PDPK1, TINAGL1, OPRM1, CDC5L, OR2W1, NOX1, BAIAP2, SCAMP2, HYPK,
TP53RK, AHCY, LOC112694756, FANCE, PCDHGA9, SERPINB6, CCDC42, TMEM71, WASHC4, PECAM1, ADAMTS13, CACNA1D, UXT, OR8B3, DNAH14, ENGASE, PSMB2, HTR1A, MIGA1, RPAP2, THEMIS, OR51T1, PASD1, OR5BS1, GIMD1,
ADCYAP1, MSANTD3, SLC39A3, NPY1R, RSBN1, ZNF711, CPAMD8, STYX, CSRP1, ARMC3, CHGA, EVI2B, RBKS, BABAM2, ANGPTL3, APOBEC1, KCNK13, PRR5L, SDHAF4, PREX2, ZSWIM8, SLC48A1, CYB5A, DCUN1D1, CMC4,
OR52A5, FGF13, AGMAT, AKAP4, CCDC198, RCAN2, OR8I2, MAGIX, ZNF212, CXCL10, RPL29, DFFA, PHLDB2, DCN, APOOL, TBC1D19, FCER2, IFI44, PSMD6, OR4Q3, SLC13A1, MAGEC3, DHRS7, AQP4, DYNC1I2,
FGB, URM1, DYNLT1, SSR2, CASK, GALT, CLINT1, OR7G3, CUL1, GPR87, LRP10, LIPI, TOMM20L, PNKD, OR1J1, AQP9, SPTSSB, MAEL, OGN, SNN, DYNC1I1, RBMXL3, NUDT21, CHST13, ENTPD4,
OR10X1, TTC32, PARD6G, AWAT2, SCN3A, FGFR1, FMR1NB, CNOT11, TMEM81, NFYC, XCR1, TRPV2, UGCG, ECM2, RAB17, OTOR, CETN3, COMMD10, RNASE1, HLTF, ATAD1, SOS1, RPS6KA3, ATG2A, TESMIN,
CCDC150, DRD3, OR4F15, TRMT2B, UBL4A, IFIT3, PLPPR3, RAG2, RBM8A, MSTN, TMEM182, TAF1B, GPR18, ANKRD55, TAS2R4, MYH7, PRXL2C, VGLL1, PABPC3, MBD4, C1QTNF7, SECISBP2, NAT8, PDK4, SLC29A1,
CSTF2T, ZNF205, CDHR3, SPARCL1, IQUB, CDC7, FJX1, SPATA17, OR10W1, OR11L1, OR10P1, PRPS1L1, CREB3L3, TENT5D, OR1J4, DMTF1, TMEM212, RARB, DIPK1C, THAP11, SRMS, GINS3, SEC22B, CDH17, DEFB107A,
SLC25A26, SELENOT, SERPINA9, RHAG, PFKM, OSR2, WNK3, VAPB, RRAD, ACOT9, MBIP, RAD17, CRIPTO3, MTRF1, EXD2, SMIM26, HABP4, RCAN1, TKTL2, MRPL45, PPP4R3C, P2RY14, ACRV1, CKMT1B, ERMN,
WASF3, RGSL1, CCDC89, CCDC181, RAMAC, ASB17, TAS2R39, PLPP3, SELENBP1, PAX5, PNPLA8, RGS21, VIRMA, CST3, ATG7, UBE3C, ZNF345, MARCHF8, OR9G9, PHTF1, MYSM1, ZNF121, ACCSL, TPST1, OR6A2,
XIAP, OGFRL1, ZNF558, HSPB6, ABCA2, GNGT1, CD209, CRISP1, TRPC7, EPHA7, TLR4, ASCL3, CLN8, B3GALT2, OR56B1, PGLYRP3, LRRN3, SPCS3, PRIM2, SLCO1C1, PMPCB, KCNJ13, RBPJL, RBBP9, MMAB,
SYNPO2, PIK3C2G, PALMD, ATOH7, GOLGA3, TMEM39A, MIURF, PLET1, GRXCR2, CR1, H2AC4, STK4, DCAF8, TLR6, GATB, SPATA45, OR51L1, KLHL32, OR8A1, TCIM, CNOT6, MTERF1, EIF4E, SNX9, ZNF233,
BHMT, RETNLB, VAV1, DUT, ASTE1, CCL23, BRIP1, CBR1, CYP4F2, GUCY2F, ANKRD34B, SAMD3, ZPLD1, CNGA4, EXOC2, MAP4K5, HLA-DMB, KIF23, RNASE6, MYO6, MAB21L1, KLHL24, DTHD1, FNTA, AGXT,
GIMAP1, SOCS4, TMBIM1, COPS3, ZNF281, HAND2, CSGALNACT2, DSG1, CLRN3, FGGY, PPARG, OR6Y1, BMP3, GCFC2, TSC22D4, IGSF6, DUSP28, PLIN4, EXTL3, MYRIP, CDH15, UBASH3B, DHX34, CISH, AGBL2,
PCDHGA2, TUB, TFDP1, F8A1, CCT4, GFAP, GTF2IRD2B, GTF3C2, IST1, ZNF582, PTTG1, IL9, ATP8A2, HMGCLL1, LAMA4, UPK1B, KRTAP3-3, NUPR1, FSHB, TAGAP, MBL2, CPPED1, PCDHB7, POLR1B, MSR1,
SPINT4, OR10C1, ZNF217, IL2, BEND5, FAM90A19, KANSL1, CCDC73, MASTL, ANKRD37, HACD4, CLEC4D, DORIP1, ANKRD40, EPCIP, GJE1, CYP7B1, OR6N2, PTPRU, SAMD9L, ZBTB24, DESI2, SND1, DDX1, RPS23,
MMP7, KDM5D, PIK3CG, OSTN, ZNF282, RUNX1, LZTFL1, RPLP1, AREG, SELPLG, FUNDC2, SLC4A4, TMEM169, ZNF397, SLC38A5, OR4N5, PHOX2B, M6PR, VSIG1, RAB2A, CTXN2, SYS1, LAMTOR3, MYNN, IARS1,
CXCL3, PECR, ACP3, ENO1, ASB13, TNMD, ITCH, TMPRSS15, ELAC2, EPYC, MTA3, ACAD10, SLC28A2, PHEX, SH2D1B, SLC22A13, TIGIT, CORO1A, FDCSP, PCDHB9, SMC5, CYFIP1, SHLD2, TEX13D, CCDC172,
ATG16L1, MS4A6A, TMX3, OR5AL1, RBM41, CD80, MSRB2, AGTR1, USP9Y, GPR22, FBXO25, VPREB1, TNFSF15, ENAM, AVL9, PSMD14, HMGXB4, SMC4, IFT80, BCL10, DCAF11, WDR77, OR2A25, OR13H1, CD69,
CFHR1, ATP13A5, IL3, PXK, CXCL13, SLC22A8, METTL9, ANKRD44, COLEC12, DDX60, CCDC107, OR5B21, OR9H1, WTAP, OR4S2, TRIM26, CDH19, PLPPR5, BSPH1, RBMXL1, KRT6C, MOB1A, ZNF260, NRAS, MRPL34,
CD36, VPS33B, MRPL44, WDFY1, TIE1, TMC1, VPS25, ZNF536, MAML3, BCAS3, CEP112, IL11RA, POLR1A, AKT2, DDX27, EIF4G1, LIPH, SFTPA2, PEBP4, CARD6, PEX26, TSG101, OTOA, PCDHGB5, EFCAB13,
CA5B, ITK, CFAP107, CCDC184, NDN, RABL2A, VWA5A, WDR18, CDK2AP1, HTR3B, MS4A5, MPG, GGT6, TMEM156, PDE1A, GRB14, PLSCR4, DAW1, GRIN3B, FAM32A, TAMM41, PNPO, GHITM, TAS2R1, RPAP1,
KCNJ16, GLRA2, CYP2J2, COLEC10, CBY3, LETM2, IFT122, CPA2, EXOSC4, ARHGAP28, LIPK, MFF, NUBPL, YIPF5, NBDY, MYH15, CMTR2, DSG2, SEMA3E, TCEANC, PARD3, NME6, DCK, TMEM207, CYP2R1,
FAIM, ZDHHC18, CASD1, CLEC10A, CLPB, CDC34, DHDDS, CDH20, VEPH1, RXFP1, SLC27A4, KNL1, LDHA, SLC24A4, AARS1, OCEL1, RIMOC1, CKAP5, TMEM70, SUDS3, MAK16, CCDC66, LANCL2, LAP3, FAM186A,
FAM3B, SLFN5, LINC02560, KIF18A, METTL15, TMEM179B, ARHGEF12, WDR64, CCDC178, DHRS1, NOP9, ZC2HC1A, ERVFRD-1, SREK1IP1, ZBTB17, OR10AD1, MPP4, ANO3, SCGN, CD83, SLC35F5, ADAMTS20, ASAH2, DNAAF4, G2E3,
IPCEF1, RNF121, XNDC1N, BGLAP, SUPT3H, MTMR14, NLRP1, HNF4G, TAS2R40, ERICH5, PLCXD2, CSTPP1, SLC12A6, POSTN, KLRD1, PHKG1, MTBP, GPR156, MEF2C, C1QTNF1, ARRDC3, EI24, ATL3, POLR3B, IL22RA2,
PIK3C3, DNAJB6, F2RL2, SYTL2, TLR1, RAD51B, FRA10AC1, QRFPR, NUTM2F, COX7A1, TUT7, CACNB2, VWA3B, DSPP, PIP4P2, POLR2K, POLR3E, TSSK4, FYTTD1, ADARB2, FOXN3, ZCCHC4, NLRP12, SIN3B, GKN1,
FRMPD2, GPATCH2, MDM4, TAAR9, KLF4, CIMIP1, SYNRG, RNF17, PCDHGB7, PCDHA11, AP5M1, TBC1D21, MRPL4, SMIM10L2B, CD28, ZNF672, CRYBG3, POU2AF2, MRPL50, LYZL2, LEO1, PSMD12, TAC3, THNSL1, COL3A1,
ADAM20, MYO1E, AKT1S1, PROSER3, RIOX2, TANK, BIN2, APPL2, NPHS2, SEMA3C, DNAJC11, FMO3, SPAG16, TBC1D20, SYT13, M1AP, LYG2, CFAP206, WHAMM, LRRD1, MSMO1, TAF2, KLK14, OR52N1, ODF2L,
SYSRN, IL36B, SHLD1, TIAM1, P2RY13, DIDO1, SARNP, YIPF1, MKRN2, SLC46A3, ADAMTS17, TEAD2, NUP98, PGAP2, NR1D2, OR1B1, DOT1L, CIMAP3, PTGDR2, UBXN11, TRIM7, CAMK4, BLTP3B, PNMA6F, CTSO,
KRT39, EYA1, RTCA, KLKB1, RTKN2, SERPINB1, TRIM52, ACTRT3, RPF2, BLTP3A, MS4A4E, SELENOW, PTGS1, COQ9, CIAPIN1, MUC20, COPB1, CRYZ, RASA4B, RFC4, SPAG5, TMEM139, FTMT, CLDN8, ACBD5,
TTC8, MNS1, NAP1L1, ADAT3, IL2RA, PHYH, FAM170A, MIB1, CCR9, ARL11, PLA2G1B, PARP16, ARMCX5, GPRASP1, RNF122, LRRC49, PDE6C, TRAPPC6A, MAPKAP1, SPPL2A, ERICH2, NEK11, NIPSNAP3A, ZNF317, H1-2,
ZNF892, TGFB3, LPL, MSL3B, ARHGAP29, DCP1A, AMOTL1, OR5C1, MAGOHB, DHDH, DGKE, SALL2, ZDHHC14, RERGL, TRAP1, PRSS55, OR14J1, IL21, ASZ1, KRTAP3-1, OR10G2, AKAP11, ATIC, CLEC4M, KCTD18,
S100A9, SLC11A1, PELI1, KRT222, TRPM6, SLC4A10, METTL2B, PSMD1, COXFA4, CHAMP1, JPT2, RIT2, EIF4A3, TSPAN32, NOPCHAP1, PFDN4, PKD1L3, MGAM2, NFU1, MROH2A, OR2A2, GAL3ST3, OR13G1, S100A11, DERA,
CIDEB, TBXAS1, SLC12A9, NKX2-5, MYH1, AADAC, ARL9, LIMA1, POLE2, DYNC2H1, SBDS, GLYAT, LRRTM4, DNAH5, MYADML2, FOXJ3, OR8B8, CALR3, LRRC46, YJU2, PSMD2, DDX46, MGAT4C, ATP5IF1, CHAC2,
OR51M1, OR52N5, NLRC4, CAPN7, TEP1, KLRK1, RAB3GAP1, SUCLG1, KLHL5, ERMAP, IQCF6, HYAL4, PALM2AKAP2, ZNF146, TYW1, SNRPE, PTPN3, GPR142, PDZD2, IL36R, AWAT1, CPXCR1, MAGEL2, TES, CSN1S1,
RCBTB1, SPINK13, BMP15, CSRP2, GNG11, ACOX2, SPAG6, ING3, MYH13, ARPC1B, SLFN12L, MTM1, DPEP2, TMOD3, ATP6V0D2, ACTR5, NOTCH2, NUDT11, DPH5, POF1B, KLB, DDX3Y, CDH9, CLEC4G, TAFA1,
NEIL3, GPR171, OR13A1, STT3A, TEDDM1, EMC7, TEK, TNKS2, RSPH4A, SLC60A2, OR2A4, RPUSD2, SFT2D1, TFB2M, CNST, OR51F2, LIN9, SMG6, SRR, MAPK10, PES1, DCAKD, IMPG2, BAZ1B, BTN3A1,
ATG4C, UBA2, HGD, ZNF750, SLC34A2, LZTS1, NUP133, ST8SIA3, SHOC1, XPA, ABHD16A, SF3B6, FBXO17, BOC, TKTL1, P2RY1, TWNK, SLC26A7, SCN8A, SCAF1, OR4C5, PI4K2B, REP15, KIF2C, COMMD2,
CDR2L, APOBEC4, SECISBP2L, ALPP, CD38, LURAP1L, CEP152, ZNF713, SMIM3, ACMSD, MRRF, BBOX1, DYNLT2B, CNNM3, RDH8, GSTT2, GAPVD1, TTI2, NXT2, CREBRF, UMOD, ZBBX, BLZF1, DNAH12, NEMF,
FAM3C, ADH7, SNAI2, CATSPERG, SNRNP27, NUBP2, HSPE1, TRIM38, MAP3K8, SLCO4C1, MFN1, LPIN2, TRIM6-TRIM34, PLSCR5, UTY, PATE3, CCNG2, COQ2, PIR, PSMD9, NUDT15, CXCR4, SLC15A5, CTLA4, EIF3M,
IRGM, MS4A7, RPL23, KIF13B, EVI2A, BMF, FBF1, DAPP1, ADIG, SEMA6D, SSBP1, COPA, GATC, TRIAP1, WDR24, TRAPPC5, TGIF2LY, IFT74, PTPRB, E2F4, GPHB5, OR5AU1, COPS6, HORMAD1, BCAP29,
NCKAP1L, BOLA1, H2AC21, UPRT, RAB39B, TAF1L, SYCE2, KCTD4, ANKS3, UPK3A, DISP1, FBN1, LY6G5C, SIL1, OR9A2, AP2M1, MRPS15, SPATS2, FZR1, SCG3, RCVRN, H2BC4, ERI2, REXO5, RHBDD2,
TNFRSF10D, IMPDH2, ANO7, ANKZF1, ATG9A, DACH2, SEC24C, DNAL4, PRDX5, ATP6V1E1, UBE2E3, ZC3H12B, DYNC2I1, CRTAM, JCAD, OTOL1, ADAMTS9, OR6K2, CCT8, DNAJC5G, TPTE, ADORA2A, PSME1, DIMT1, LSM8,
CHD1, AADACL2, OR4C6, SAMSN1, PRICKLE1, MS4A10, BIRC2, EEF1AKMT4-ECE2, MAP2K2, GPRC6A, UFL1, TFPI2, SMIM9, OLFML1, GRID1, COIL, CLRN2, DDX19B, COL8A1, SPPL2C, TMPRSS7, IQCK, BTBD6, PTP4A1, DNAAF10,
DEFB105B, EEF1AKMT1, BBS5, GSTP1, AP4S1, IRF2BP1, GLT8D2, AURKB, FBLN5, RANBP3L, PPM1B, GORAB, B4GAT1, PINX1, CRAMP1, LTK, GBP2, SAP30BP, GSTK1, TACR1, TNK1, HAGH, RNF150, POU6F2, MTO1,
GDPD4, TAPT1, GLMN, PCDHA5, RPL27, MED6, POLM, USP25, LMLN, CCDC47, PLAC8L1, MYOC, GPA33, GCM1, MYG1, KTI12, OSTC, BUB1B-PAK6, LAMTOR5, FAM135B, ERRFI1, GINM1, PPIL4, STRN4, SERPINA1,
TNP2, AK1, PLEKHH2, CUL4B, SGPP2, ZNF638, KCNU1, CRLF2, DNPH1, RNF39, P3R3URF, GLT6D1, DCLRE1A, IER3IP1, P2RY6, SPINK5, DMRTA1, AGTR2, PISD, ZBTB33, TFEC, RSAD2, ANXA13, PLPP6, DGKB,
CXADR, TFAP2B, SASS6, PMM2, TMEM186, PPP2CB, RPL39, HTATSF1, H1-1, ARSJ, CPNE4, THOC2, DNMT3B, CAPN12, RDH13, HOOK1, HDX, NEK4, FXYD1, OLIG1, CHRM2, B3GNT2, TPPP2, GTF3A, OR10H3,
NEK9, VEGFD, H2AZ2, FEM1C, SKA1, MYOG, TIMM22, PRORP, AARD, CXCL9, SPRR3, RGS1, SPINK9, NAMPT, ZNF106, ATP11C, MFAP1, EPG5, RAPGEF5, PCDHB14, OXSM, ISLR, ISLR2, HOATZ, RNASE10,
SNAP25, SRRM2, ZNRF1, ARFIP1, TESPA1, C4BPA, TMEM232, OR51V1, DENR, PCDHB16, ENTPD7, KNG1, GPR75-ASB3, GPR75, AKAP3, INPP1, DPAGT1, SERPINA12, MSMB, EXOSC5, BCKDHA, PKD2L1, MMUT, ACER1, RDX,
LEPROT, LCP2, GATAD1, ADAM12, STMND1, NCR1, GRAMD1C, ASB12, GRAMD2A, DRG2, MILR1, CCM2L, HYDIN, CRPPA, KIAA1210, SALL4, NPVF, OTOGL, LOC105378220, STXBP2, GRID2, FYB1, SLCO6A1, GTF2F2, BMP5,
TAAR2, RBM17, PTGER3, NR1H4, ELK4, TECRL, LRR1, TMEM255B, PCSK1, FBXL2, CEP192, HSD17B7, PTK6, DNAJC12, OR2T7, RPE65, TPK1, FGF10, WEE1, PEX14, STK31, SEPTIN7, SLC25A14, YIPF4, COPS2,
EEF2K, INTS6L, PIH1D2, BRS3, ARIH2, TGDS, ARMC12, TUBG2, NANS, FABP2, ERCC3, ADAMDEC1, TMEM243, TENT4B, PI4K2A, ADGRF5, EFNA1, MCCC2, ARTN, FAM221A, VSIG4, MOGS, TGM5, NOL9, DEFB118,
ACSM3, H3C13, LYSMD4, PPP2R1B, SLFN11, ATG4B, NOM1, ZNF266, RYK, OR1D2, MON1A, ZNF395, GPR52, OR4F29, ALDOB, CCN2, ANXA11, CYTIP, PUS10, BOLA3, PAQR3, MNAT1, GSKIP, SMIM17, PTPRH,
ZNF516, IL12B, PCDHA3, FAM114A2, MFAP3, TPRG1, ATP2C2, APLNR, RALGAPA1, BICD1, FYCO1, ASGR1, SFRP4, CD79A, PIN4, ANGPT1, TMEM177, CCL27, CDY2A, SCRN3, RMC1, VARS2, CSNK2A2, LMOD3, CNTN6,
TIGD2, MYB, SULT1B1, IFRD1, CKAP2, ARHGAP30, SPECC1L, CACNA2D3, ELL2, PTGS2, CDC45, OTUD7A, TMEM183A, NPB, PHKA2, GRID2IP, CCNB3, CD53, LRRC74B, TLR2, CABLES1, MPEG1, CLDN25, AK7, WFDC10A,
LARP7, NPY, GK5, OPN1MW3, TRIM28, XRCC4, TMEM167A, DDX56, CRB1, C1D, NANOG, KLF9, FASTKD4, LRRC69, CNPPD1, RETREG2, PYGO2, TMEM223, MMP25, IL31RA, THBS1, CUL5, SH2D4A, SUCLA2, ARL8A,
SRL, ITGA10, SMYD4, FAM246A, SLC26A8, PGK1, IMMP2L, RECQL, VPS4A, ZFP69, ZBTB10, MYOT, CABLES2, HRH4, LYNX1, CPVL, ZFP42, PTCH1, BPI, ZNF189, TIMELESS, LRRC31, COLEC11, OR56A4, ASPN,
ANP32B, ZNF570, RNF114, THYN1, ACAD8, SELENOO, BHLHE22, UBE2F, KDM2B, TGM3, RUBCN, TP53INP2, LINGO4, SCOC, PCDHGA3, CD96, SEC14L2, NKIRAS1, GPR82, POC1B, FOSB, KLC3, IBA57, HFE, LEPROTL1,
MAN2C1, ITSN2, NAA38, IL18R1, OR6K3, AS3MT, FAM220A, SMIM10L3, BCL2L14, SLPI, FBXO48, IHO1, L3MBTL4, GALNT5, MBOAT1, APOM, HIGD1A, PKD1L1, ATAD3A, SPIC, LDOC1, TSPAN3, DELE1, CEBPZ, NDUFAF7,
OGFOD2, TMEM214, MED28, MRPS14, STAT1, MICA, TBCE, ZWILCH, FXN, RTTN, KLHDC1, HSD17B12, CHRNA6, SPHK1, KIF5C, PID1, CAPZB, HAUS5, RNASEH2A, CCDC60, SULT1C4, SPACA1, CPM, SAR1A, RPL36AL,
CETN2, STAT4, CFAP74, CCDC15, RIPPLY3, NMD3, SPRY1, NDUFA12, FOXL1, SPAG1, MYT1, NBR1, RPS20, GNPDA2, GRAMD1A, RRH, CDH12, PFKFB4, OR2T8, AGTPBP1, NAA35, DKK1, FASLG, TAX1BP1, TM4SF1,
POC5, OR4D11, WLS, TNIP1, CARD16, TTLL2, PTPRN2, GPD2, DHX8, TBX4, KCNS1, ADCY10, COX7A2L, EPS8, FABP4, TMEM98, ERICH3, KXD1, FKBP8, EXT1, RECK, GPX3, RPS6KA5, CDHR4, JMJD1C,
PEX6, TRIM21, PBK, TAC1, LRRC61, VPS45, PLA2G12A, INTS2, PKIB, MPC1, IAH1, SLC25A31, CD24, SLC35D4, TSEN15, LGALS14, RTN2, ADAM21, ANXA4, LRIT2, NEB, EPS15, NOX3, PNLIP, FAM169A,
UGT2A3, PABPC5, IL17F, COG7, SLC38A3, AKR1D1, SSPN, MAP7D2, CSF2, ARMCX4, NLRP14, GIMAP7, COG1, WFDC5, ABHD10, MLC1, RGL4, USP13, HIF1A, S100B, MOB4, PHYHIPL, FBXO47, CNDP1, ERC1,
SMIM43, KBTBD6, GRM4, ARHGEF7, LGI3, SOWAHD, DSTN, LPAR4, CELF6, KRTAP29-1, TMEM163, TYW3, TBC1D12, ADCK5, IMMT, AATF, HEATR3, PROK1, ASCC2, COX11, STXBP4, RBM7, PDGFRB, AOC3, PLA2G2A,
SCN2A, ERLN, NEK5, OSER1, ELAC1, USP44, MCMBP, WBP2NL, EIF3J, IBTK, LSMEM2, TRPC5OS, TUSC2, MCM3AP, DVL2, TSPAN17, LRP12, SHPRH, LETMD1, ROS1, SEC31B, IL6ST-DT, MS4A14, PIGO, SH3D19,
DEFB125, YTHDC1, TELO2, SPATA31A1, GALNTL6, CBFA2T2, GXYLT1, COL4A5, CTNNA2, VSNL1, JKAMP, MAPK1IP1L, CHMP2B, MTURN, ARFGEF3, RAB29, QSOX2, VGLL3, OR9G4, VBP1, TRAT1, SWSAP1, CCNC, PIGBOS1, DDI1,
APOB, MARCHF4, SNX32, TXNL1, WDR7, PCDHGA10, ERG28, TDO2, DPYSL3, PPFIBP1, OR8B4, SLC9A2, WDR46, PFDN6, CALM1, PNLIPRP2, PIGC, STING1, DDX59, FHL2, CCDC146, DHFR, IDH3A, HAVCR2, MKLN1,
KRABD1, RNF113A, KMO, JMJD4, PCLAF, SPAG11A, OR5D16, DYNC2I2, LEAP2, NOAZFP, OR51E2, OR51C1, GNG10, NDC80, ARFGAP1, NME7, DTD2, TRAPPC3L, SERINC1, HAPLN2, CCDC88A, AP4E1, BLMH, SPINK6, SDHC,
PMEPA1, TMEM238L, SCO2, SLC19A1, TRIM50, SRCAP, HEPHL1, GJA4, CCP110, NFE2L3, PRLHR, ZNF444, PCDHA6, ERAP1, KIFC1, CEP44, FBXO8, ITIH3, ASB5, SAXO1, ACBD7, ATP6V0A1, ZFHX4, CNNM1, PCDH10,
DDX59-AS1, DPPA2, SLC12A8, PAOX, ECHS1, ART3, ABCC6, ACOXL, ALG13, HSD17B3, PACRGL, MTR, SERPINI2, COX8A, MTAP, BCL7B, RIC1, PITPNA, DPP4, PLA2G7, REPS2, FGL2, SLC40A1, TBC1D7, DCTN5,
PALB2, SPTLC3, EPB42, ELMOD2, PGGT1B, RNF26, GEMIN5, GADD45GIP1, ADRA1A, MAP9, MRPS10, INTU, WWOX, RPH3AL, COPG1, ACADS, CA1, HPGDS, LKAAEAR1, OXT, PLXNA2, ABI3BP, LGI4, OR4E2, SNRPD2,
GFM1, E2F6, CEL, LDHC, SELL, NDUFAF1, PRKCH, KRTAP13-2, TMEM236, CCR2, TRHR, PPIP5K1, SLC6A20, CBY2, DMRT3, ABCA4, LY9, CD300C, TUBA1A, CD86, GADL1, PLK4, ISOC2, EFNA4, MBLAC1,
KLF1, RND3, EPHX4, AMELX, OOSP2, GCAT, TECR, RIN3, RBM4, CDC20B, H1-6, RNASEH1, NRBP1, SLC24A1, TNRC6A, SNX15, PCDH20, HBE1, MCM10, TMEM268, BPIFC, SLCO2A1, IFT70B, OR51B4, RGS8,
COX18, ARHGAP9, GPR161, BCL2L11, SMIM8, KCNJ6, SLC43A1, CTBS, WIPF2, XKR6, OR8G3, PRRG4, AKAP7, EGF, GLB1L2, RHOBTB1, IGFBP4, KBTBD8, DYTN, CNN1, OR13D1, CLDN7, CUBN, IRAK1BP1, XRN1,
ACER2, MMRN1, UBE2D3, STYXL2, PCTP, LLPH, CNPY4, TAF6, BIRC3, NDP, LARS1, EDA, VHL, PHF1, PDSS1, PDE4D, ICOS, MRPL40, VPS11, MARCO, RGN, CASP2, MRPL13, TDRD7, NSUN3,
VWA2, GPHA2, LRTM1, TBC1D15, S100A6, PCDH17, NEK10, GSAP, RIPOR3, AURKC, DENND10, PIH1D1, NUP50, FNIP1, METTL16, S100A3, NT5C1B-RDH14, DEFB103B, COMMD6, HMGCS2, APOBEC3H, ZFP14, PRSS21, SMG5, TMEM79,
KIAA2013, MPZL2, CREG1, TAF6L, ZNF569, CYP4F8, TMEM59, POLD2, RAB3IL1, HNF1B, OR52B6, PRPF19, MYH3, SDF2, CA13, GPX1, CAPSL, DDX23, GID8, MS4A13, ALG12, SCML4, NOL7, H2BC15, ULK4,
GALNT15, SCN4B, FFAR3, SH2D2A, RBBP8NL, SCFD1, NEK3, FANCI, ANGEL2, SCCPDH, ZNF385B, FXYD7, INIP, RP1L1, CLRN1, GIMAP5, ACTL6B, PRPH2, LRRN1, IZUMO2, BMX, KBTBD12, FAM184A, TGFBRAP1, SEH1L,
MYBPC1, ARMC2, TNNT1, FAM3D, CYP27B1, NOXRED1, GSTT4, HKDC1, LRGUK, LAMTOR4, ITGBL1, SHMT2, GPATCH1, CBX1, TTC1, PPP3CB, GK2, SCAMP3, LIPC, ANAPC5, MUC17, EPSTI1, DDAH1, MS4A8, PWWP3B,
ASCC3, PARP11, CES4A, XRCC6, KCNV2, PHYKPL, BBX, SAXO2, TM4SF4, PBX4, CST9L, TTC23, GGA2, SPMIP6, EFCAB12, TRIML2, CEP97, PHF24, MRPL9, TPH2, PDCD1LG2, LRRFIP2, TMEM68, SMAD5, RAP2B,
MUSTN1, HMGCR, UCMA, PRKAR2A, KCNA4, MED24, LSMEM1, PEX39, PLEKHD1, CYP4F22, OLIG3, TCEAL6, PTPRC, EIF1AX, SLC5A1, ADAD1, ADGRF3, LANCL1, PEX7, GNRHR, LRIG3, FKBP6, MSS51, CES3, UNC13C

Link: https://ncbi.nlm.nih.gov/gene/26927
